Relations of Homo sapiens FCRL2 in curated interaction databases, through Pathway Commons

FCRL2 interacts with F3 (BioGRID) [PMID 33961781]; HBD (BioGRID) [PMID 33961781]; JAGN1 (IntAct/BioGRID) [PMID 32296183]; MAL (IntAct/BioGRID) [PMID 32296183]; METAP2 (IntAct/BioGRID) [PMID 28514442, 33961781]; NCK2 (IntAct/BioGRID) [PMID 25416956]; NEDD8-MDP1 (BioGRID) [PMID 33961781]; PLP1 (IntAct/BioGRID) [PMID 32296183]; TNFSF9 (BioGRID) [PMID 33961781]; TRIM37 (BioGRID) [PMID 33194618]; ZDHHC22 (IntAct/BioGRID) [PMID 32296183].